Organism: Danio rerio
Source: FishEnrichr library GO Biological Process 2018
Set type: genes annotated to a Gene Ontology biological process

Genes (53):
- rxfp2b (relaxin family peptide receptor 2b)
- si:ch73-151m17
- htr7b (5-hydroxytryptamine (serotonin) receptor 7b)
- taar20b1 (trace amine associated receptor 20b1)
- LOC100331077 (histamine H3 receptor)
- LOC100005512 (leukotriene B4 receptor 1-like)
- gnao1a (G protein subunit alpha o1a)
- si:dkey-42l23
- gnaq (G protein subunit alpha q)
- gnas (GNAS complex locus)
- oprl1 (opiate receptor-like 1)
- htr7a (5-hydroxytryptamine receptor 7a)
- htr5aa (5-hydroxytryptamine receptor 5Aa)
- gnai3 (G protein subunit alpha i3)
- drd3 (dopamine receptor D3)
- taar10 (trace amine-associated receptor 10)
- adra2a (adrenoceptor alpha 2A)
- drd4a (dopamine receptor D4a)
- rxfp2a (relaxin family peptide receptor 2a)
- LOC100334739 (leukotriene B4 receptor 1-like)
- htr7c (5-hydroxytryptamine (serotonin) receptor 7c)
- adrb2a (adrenoceptor beta 2, surface a)
- htr2ab (5-hydroxytryptamine receptor 2Ab)
- gnao1b (G protein subunit alpha o1b)
- drd4-rs (dopamine receptor D4 related sequence)
- gnal (G protein subunit alpha L)
- hrh1 (histamine receptor H1)
- chrm5a (cholinergic receptor, muscarinic 5a)
- adrb1 (adrenoceptor beta 1)
- or90j1 (odorant receptor, family 90, subfamily J, member 1)
- htr1aa (5-hydroxytryptamine receptor 1A a)
- oprd1a (opioid receptor, delta 1a)
- htr5ab (5-hydroxytryptamine receptor 5Ab)
- LOC100535160
- vip (vasoactive intestinal peptide)
- htr1ab (5-hydroxytryptamine receptor 1A b)
- vipr1b (vasoactive intestinal peptide receptor 1b)
- gnai1 (G protein subunit alpha i1)
- adrb2b (adrenoceptor beta 2, surface b)
- hrh2b (histamine receptor H2b)
- drd4b (dopamine receptor D4b)
- gnaz (G protein subunit alpha z)
- chrm5b (cholinergic receptor, muscarinic 5b)
- taar20j (trace amine associated receptor 20j)
- si:dkey-247m21
- oprd1b (opioid receptor, delta 1b)
- vipr2 (vasoactive intestinal peptide receptor 2)
- adra2c (adrenoceptor alpha 2C)
- htr2aa (5-hydroxytryptamine receptor 2Aa)
- adra2b (adrenoceptor alpha 2B)
- adcyap1r1a (ADCYAP receptor type Ia)
- hrh3 (histamine receptor H3)
- LOC100330650 (alpha-2B adrenergic receptor)

Gene set: gna11b
